# hereditary spherocytosis type 4

Organism: Rattus norvegicus
Source: Rat Genome Database disease ontology annotations
Evidence codes: ISO sequence orthology; ISS sequence or structural similarity

A hereditary spherocytosis that has material basis in an autosomal dominant mutation of the SLC4A1 gene on chromosome 17q21.31.

Genes annotated directly (2):
- Slc7a7 (solute carrier family 7 member 7): ISO from ClinVar PMID:18716612
- Slc4a1 (solute carrier family 4 member 1 (Diego blood group)): ISO from CTD; ISO from OMIM; ISO from ClinVar PMID:10745622; 1 more

Identifier: DOID:0110919
Synonyms: hereditary spherocytosis 4; HS4; SPH4; spherocytosis type 4
Parent terms: is a autosomal dominant disease; is a hereditary spherocytosis
